Organism: Bos taurus
Source: Gene Ontology annotations
Aspect: molecular function
Evidence codes: IBA biological aspect of ancestor; IDA direct assay; IEA electronic annotation; ISS sequence or structural similarity

Genes annotated directly (5):
- SPAM1 (sperm adhesion molecule 1): enables, IEA; IBA
- LOC509761 (hyaluronidase PH-20): enables, IDA PMID:11296287; IEA; IBA
- HYAL1 (hyaluronidase 1): enables, IEA; ISS
- HYAL2 (hyaluronidase 2): enables, IEA; ISS
- HYAL4 (hyaluronidase 4): enables, IEA; IBA

Genes annotated directly: enables, IEA (4):
CEMIP E1BBU8 CEMIP2 HYAL3

GO term: hyalurononglucosaminidase activity
Catalysis of the random hydrolysis of (1->4) linkages between N-acetyl-beta-D-glucosamine and D-glucuronate residues in hyaluronate.
Identifier: GO:0004415
Synonyms: hyaluronoglucosaminidase activity
Parent terms: is a hexosaminidase activity
